microRNA set: TFAP2A
Species: Homo sapiens
Database: miEAA, NPInter mature

microRNAs (49):
- hsa-miR-101-3p
- hsa-miR-10a-3p
- hsa-miR-10b-3p
- hsa-miR-1298-5p
- hsa-miR-135b-5p
- hsa-miR-144-3p
- hsa-miR-149-3p
- hsa-miR-186-3p
- hsa-miR-193b-3p
- hsa-miR-2054
- hsa-miR-214-5p
- hsa-miR-22-3p
- hsa-miR-28-3p
- hsa-miR-299-3p
- hsa-miR-3163
- hsa-miR-3202
- hsa-miR-326
- hsa-miR-330-3p
- hsa-miR-33a-3p
- hsa-miR-369-3p
- hsa-miR-374a-3p
- hsa-miR-374b-3p
- hsa-miR-409-3p
- hsa-miR-423-5p
- hsa-miR-4274
- hsa-miR-4282
- hsa-miR-4289
- hsa-miR-4307
- hsa-miR-452-3p
- hsa-miR-515-3p
- hsa-miR-519e-3p
- hsa-miR-520d-3p
- hsa-miR-524-3p
- hsa-miR-569
- hsa-miR-579-3p
- hsa-miR-581
- hsa-miR-582-3p
- hsa-miR-592
- hsa-miR-597-5p
- hsa-miR-599
- hsa-miR-609
- hsa-miR-616-3p
- hsa-miR-628-3p
- hsa-miR-629-3p
- hsa-miR-633
- hsa-miR-655-3p
- hsa-miR-708-3p
- hsa-miR-760
- hsa-miR-770-5p
